ZYG11B (Homo sapiens): relations recorded in curated interaction databases

ZYG11B interacts with AMZ1 (BioGRID) [PMID 33961781]; ANPEP (BioGRID) [PMID 34709727]; AP1G2 (IntAct/BioGRID) [PMID 28514442, 33961781]; AP3S1 (IntAct/BioGRID) [PMID 28514442, 33961781]; ARIH1 (BioGRID) [PMID 27565346]; ATP13A1 (IntAct/BioGRID) [PMID 28514442, 33961781]; AZU1 (IntAct/BioGRID) [PMID 26186194, 28514442, 33961781]; BCL2L12 (BioGRID) [PMID 33961781]; BRCA1 (BioGRID) [PMID 26831064]; C2orf50 (BioGRID) [PMID 33961781]; C9orf152 (BioGRID) [PMID 33961781]; CACNB3 (BioGRID) [PMID 33961781]; CDCA5 (IntAct/BioGRID) [PMID 26186194, 28514442]; CFTR (IntAct/BioGRID) [PMID 26618866]; CHCHD2 (BioGRID) [PMID 33961781]; CLEC11A (IntAct/BioGRID) [PMID 26186194, 28514442, 33961781]; CLLU1-AS1 (BioGRID) [PMID 33961781]; CLPSL1 (IntAct/BioGRID) [PMID 26186194, 28514442, 33961781]; COPS5 (IntAct/BioGRID) [PMID 21145461]; COPS6 (IntAct/BioGRID) [PMID 19615732]; CROCC (IntAct/BioGRID) [PMID 28514442]; CUL2 (IntAct/BioGRID/HPRD) [PMID 17304241, 21145461, 33961781]; CUTA (IntAct/BioGRID) [PMID 28514442]; DEFB125 (BioGRID) [PMID 33961781]; ELAVL1 (BioGRID) [PMID 19322201].
ZYG11B interacts with ELOB (BioGRID) [PMID 17304241, 31253590]; ELOC (IntAct/BioGRID/HPRD) [PMID 17304241]; FBXW5 (BioGRID) [PMID 33961781]; FOXE1 (BioGRID) [PMID 33961781]; GBF1 (IntAct/BioGRID) [PMID 32296183]; GIMAP5 (BioGRID) [PMID 34214466]; GLB1L3 (IntAct/BioGRID) [PMID 26186194, 28514442, 33961781]; GP5 (BioGRID) [PMID 33961781]; GPR137B (IntAct/BioGRID) [PMID 26186194, 28514442]; GPS1 (BioGRID) [PMID 33961781]; GRK7 (BioGRID) [PMID 33961781]; HDAC7 (IntAct/BioGRID) [PMID 26186194, 28514442, 33961781]; HDDC3 (BioGRID) [PMID 33961781]; HINT2 (BioGRID) [PMID 33961781]; HLX (IntAct/BioGRID) [PMID 28514442]; IFT46 (BioGRID) [PMID 35674692]; KIF22 (IntAct/BioGRID) [PMID 28514442]; KRT33B (BioGRID) [PMID 33961781]; LCOR (IntAct/BioGRID) [PMID 28514442, 33961781]; LHFPL4 (BioGRID) [PMID 33961781]; LIME1 (BioGRID) [PMID 33961781]; LINC02875 (BioGRID) [PMID 33961781]; MCAT (IntAct/BioGRID) [PMID 28514442, 33961781]; MELTF (BioGRID) [PMID 33961781]; MGARP (BioGRID) [PMID 33961781].
ZYG11B interacts with MRM1 (IntAct/BioGRID) [PMID 26186194, 28514442, 33961781]; MTDH (IntAct/BioGRID) [PMID 28514442]; MYCN (BioGRID) [PMID 35013218]; NACC2 (BioGRID) [PMID 33961781]; NDUFB11 (BioGRID) [PMID 33961781]; NECAB2 (IntAct/BioGRID) [PMID 28514442, 33961781]; NECAP2 (IntAct/BioGRID) [PMID 26186194, 28514442, 33961781]; NEDD8 (IntAct/BioGRID) [PMID 21145461]; NEUROG3 (BioGRID) [PMID 33961781]; NFATC4 (BioGRID) [PMID 33961781]; NTRK1 (BioGRID) [PMID 25921289]; OPTN (IntAct) [PMID 32814053]; OS9 (IntAct/BioGRID) [PMID 28514442]; PIMREG (IntAct/BioGRID) [PMID 28514442]; PPM1M (IntAct/BioGRID) [PMID 27880917, 33961781]; PRNP (BioGRID) [PMID 36543142]; PRSS50 (IntAct/BioGRID) [PMID 26186194, 28514442, 33961781]; PTCH1 (BioGRID) [PMID 26885983]; PTRH1 (BioGRID) [PMID 33961781]; PYCARD (IntAct/BioGRID) [PMID 28514442, 33961781]; RAB11FIP5 (BioGRID) [PMID 33961781]; RGS20 (IntAct/BioGRID) [PMID 28514442, 33961781]; SH3RF2 (BioGRID) [PMID 33961781]; SHISA3 (BioGRID) [PMID 33961781]; SLAIN1 (BioGRID) [PMID 33961781].
ZYG11B interacts with SSBP4 (BioGRID) [PMID 33961781]; ST6GAL1 (IntAct/BioGRID) [PMID 28514442, 33961781]; TAFA4 (IntAct/BioGRID) [PMID 28514442]; THEM5 (BioGRID) [PMID 33961781]; TNS4 (BioGRID) [PMID 33961781]; TPST2 (BioGRID) [PMID 33961781]; TRIM67 (BioGRID) [PMID 36215168]; TRPT1 (IntAct/BioGRID) [PMID 28514442, 33961781]; TSGA10IP (IntAct/BioGRID) [PMID 26186194, 28514442, 33961781]; UBE2M (BioGRID) [PMID 28581483]; VGLL4 (BioGRID) [PMID 33961781]; VIM (IntAct/BioGRID) [PMID 27173435]; WFDC9 (IntAct/BioGRID) [PMID 28514442, 33961781]; XPNPEP3 (IntAct/BioGRID) [PMID 27173435]; ZBTB3 (BioGRID) [PMID 33961781]; ZFP36L2 (BioGRID) [PMID 29449217]; ZNF701 (BioGRID) [PMID 34214466, 36496439].
ZYG11B is in a complex with CUL2 (IntAct) [PMID 14681455, 22649776, 27222660, 31273098, 32627813, 34214466]; ELOB (IntAct) [PMID 14681455, 22649776, 27222660, 31273098, 32627813, 34214466]; ELOC (IntAct) [PMID 14681455, 22649776, 27222660, 31273098, 32627813, 34214466]; RBX1 (IntAct) [PMID 14681455, 22649776, 27222660, 31273098, 32627813, 34214466].